VEGFC
Homo sapiens, Harmonizome dataset DGIdb Drug Targets 2026

vascular endothelial growth factor C. The protein encoded by this gene is a member of the platelet-derived growth factor/vascular endothelial growth factor (PDGF/VEGF) family. The encoded protein promotes angiogenesis and endothelial cell growth, and can also affect the permeability of blood vessels. The proprotein is further cleaved into a fully processed form that can bind and activate VEGFR-2 and VEGFR-3 receptors. [provided by RefSeq, Apr 2014] (NCBI Entrez Gene Database, 7424)

Link: https://dgidb.org/results?searchType=drug&searchTerms=VEGFC
Set type: drug
Association: protein-drug associations by data aggregation and curation
Measurement: association by data aggregation

Genes (2):
- FLT4 (fms related receptor tyrosine kinase 4)
- KDR (kinase insert domain receptor)
